Gene list: response to ionizing radiation (GO:0010212)
Species: Caenorhabditis elegans
Database: WormEnrichr library GO Biological Process AutoRIF
Set type: genes linked to the term through PubMed papers that mention both

Genes (53):
- mpk-1 (Mitogen-activated protein kinase mpk-1)
- lem-2 (LEM protein 2)
- sek-1 (Dual specificity mitogen-activated protein kinase kinase sek-1)
- clec-4 (C-type LECtin)
- gcn-1 (TOG domain-containing protein)
- tir-1 (ADP-ribosyl cyclase/cyclic ADP-ribose hydrolase;NAD(+) hydrolase tir-1;Sterile alpha and TIR motif-containing protein 1)
- atm-1 (Serine/threonine-protein kinase ATM)
- lys-1 (Lysozyme-like protein 1)
- msh-5 (MutS protein homolog 5)
- hsp-16.2 (Heat shock protein hsp-16.2;SHSP domain-containing protein)
- daf-16 (Forkhead box protein O)
- age-1 (Phosphatidylinositol 3-kinase age-1)
- lin-35 (Retinoblastoma-like protein homolog lin-35)
- eya-1 (Protein phosphatase eya-1)
- lem-3 (Ankyrin repeat and LEM domain-containing protein 1 homolog)
- skn-1 (BZIP domain-containing protein;Protein skinhead-1)
- jun-1 (BZIP domain-containing protein;Transcription factor jun-1)
- fcd-2 (FANCD2)
- rpoa-2 (DNA-directed RNA polymerase I subunit RPA2 homolog)
- elt-2 (Transcription factor elt-2)
- ercc-1 (ERCC1-like central domain-containing protein)
- nsy-1 (Mitogen-activated protein kinase kinase kinase nsy-1;mitogen-activated protein kinase kinase kinase)
- dys-1 (Dystrophin;Dystrophin-1)
- egl-1 (Programmed cell death activator egl-1)
- sod-3 (Superoxide dismutase)
- zhp-3 (Zip homologous protein 3)
- wrn-1 (ATP-dependent helicase wrn-1)
- let-60 (Ras protein let-60)
- brc-1 (Breast cancer type 1 susceptibility protein homolog;RING-type E3 ubiquitin transferase BRCA1)
- baf-1 (Barrier-to-autointegration factor 1)
- ced-13 (uncharacterized protein)
- abcf-3 (ABC transporter domain-containing protein)
- lig-4 (DNA ligase IV)
- Y94H6A.7 (Low molecular weight phosphotyrosine protein phosphatase)
- rad-23 (UV excision repair protein RAD23)
- ztf-8 (C2H2-type domain-containing protein)
- emr-1 (Emerin homolog 1)
- cep-1 (Transcription factor cep-1)
- gld-1 (Female germline-specific tumor suppressor gld-1)
- clec-67 (C-type lectin domain-containing protein)
- mul-1 (ShKT domain-containing protein)
- ced-1 (Cell death abnormality protein 1)
- hsr-9 (Protein hsr-9)
- daf-2 (Insulin-like receptor subunit beta;Protein kinase domain-containing protein;receptor protein-tyrosine kinase)
- chk-1 (Serine/threonine-protein kinase chk-1)
- xpa-1 (XPA C-terminal domain-containing protein)
- ced-9 (Apoptosis regulator ced-9)
- cosa-1 (Cyclin N-terminal domain-containing protein)
- ceh-34 (Homeobox protein ceh-34)
- unc-22 (Twitchin;non-specific serine/threonine protein kinase)
- lys-2 (Lysozyme-like protein 2)
- sir-2.1 (NAD-dependent protein deacetylase sir-2.1)
- mev-1 (Succinate dehydrogenase cytochrome b560 subunit, mitochondrial)
